Organism: Drosophila melanogaster
Source: Alliance of Genome Resources disease annotations
Evidence codes: IEA electronic annotation

Associated genes (1):
- mt:ATPase6 (mitochondrial ATPase subunit 6): implicated via orthology, IEA based on ATP6 (Sce), MT-ATP6 (Hsa)

Disease: NARP syndrome
A mitochondrial metabolism disease characterized by developmental delay, retinitis pigmentosa, dementia, seizures, ataxia, proximal neurogenic muscle weakness, and sensory neuropathy that has material basis in heteroplasmic mutation in the mitochondrial gene MTATP6.
Identifier: DOID:0111273
Synonyms: neurogenic muscle weakness, ataxia, and retinitis pigmentosa; neurogenic muscle weakness-ataxia-retinitis pigmentosa syndrome; neuropathy, ataxia and retinitis pigmentosa; neuropathy, ataxia, retinitis pigmentosa syndrome
Parent terms: is a retinitis pigmentosa; is a mitochondrial myopathy
